TMA7 (Homo sapiens): relations recorded in curated interaction databases

TMA7 interacts with APP (BioGRID) [PMID 21832049]; CHMP4B (BioGRID) [PMID 31586073]; ECT2 (BioGRID) [PMID 31586073]; ERBB2 (IntAct/BioGRID) [PMID 31980649]; ERBB3 (IntAct/BioGRID) [PMID 31980649]; ERBB4 (IntAct/BioGRID) [PMID 31980649]; FBXO25 (BioGRID) [PMID 23940030]; FYN (IntAct/BioGRID) [PMID 31980649]; H2BC14 (IntAct/BioGRID) [PMID 30021884]; H2BC15 (IntAct/BioGRID) [PMID 30021884]; H2BC21 (IntAct/BioGRID) [PMID 30021884]; H3C1 (IntAct/BioGRID) [PMID 29568061]; H3C10 (IntAct/BioGRID) [PMID 29568061]; H3C11 (IntAct/BioGRID) [PMID 29568061]; H3C12 (IntAct/BioGRID) [PMID 29568061]; H3C2 (IntAct/BioGRID) [PMID 29568061]; H3C3 (IntAct/BioGRID) [PMID 29568061]; H3C4 (IntAct/BioGRID) [PMID 29568061]; H3C6 (IntAct/BioGRID) [PMID 29568061]; H3C7 (IntAct/BioGRID) [PMID 29568061]; H3C8 (IntAct/BioGRID) [PMID 29568061]; HEY1 (BioGRID) [PMID 27129302]; HNF4A (BIND) [PMID 14988562]; HNRNPA1L2 (BioGRID) [PMID 33961781]; KIF14 (BioGRID) [PMID 31586073].
TMA7 interacts with MAPT (IntAct) [PMID 26269332, 35063084]; MSX2 (BioGRID) [PMID 35356984]; NFATC2IP (BioGRID) [PMID 26344197]; PAK4 (IntAct) [PMID 29100370]; PRKD2 (BioGRID) [PMID 30652415]; SMYD3 (IntAct/BioGRID) [PMID 30021884]; TAGLN (IntAct) [PMID 32774160]; TNIP2 (BioGRID) [PMID 27609421]; TSC22D2 (BioGRID) [PMID 27337956]; UBE2O (BioGRID) [PMID 36273042]; ZC3H18 (BioGRID) [PMID 29298432]; ZRANB1 (BioGRID) [PMID 35944360].